Organism: Caenorhabditis elegans
Source: WormEnrichr library GO Cellular Component GeneRIF
Set type: genes linked to the term through PubMed papers that mention both

Genes (45):
asb-1, ceh-30, cep-1, dcr-1, dpy-21, dpy-26, dpy-27, dpy-28, dpy-30, egl-13, eri-1, hen-1, him-5, him-8, his-71, his-72, htp-1, htp-2, htz-1, kdp-1, lem-2, mboa-7, mes-4, met-1, met-2,
mrg-1, nos-1, nos-2, npr-1, rde-1, rde-4, rrf-3, rtel-1, sea-1, sea-2, smcl-1, sun-1, tra-1, unc-37, utx-1, xnd-1, xol-1, zim-1, zim-2, zim-3

Set: X chromosome (GO:0000805)
